Organism: Homo sapiens
Source: ChEA3 tissue library, liver
Content: genes co-expressed with the factor in samples of this tissue

Co-expressed genes (300):
ZNF430, ZNF8, ZNF101, MAPKAPK5, DIP2A, GSG1, ZNF426, ZNF439, VPS13B, PACRGL, CACNA1D, HTN1, ZNF431, CEP89, ODF2L, ZNF221, ZNF793, ASTN2, RNFT2, FSIP2, ZNF681, GK5, GRAMD4P3, ZNF43, KCNA7,
C4orf36, SMAD2, KPNA5, ASB3, ORC4, ZNF440, ZNF91, ZNF506, CEP126, ZNF738, NEDD4, DDX50P1, FAM227A, RUBCN, LINC02210, DRAXIN, RASEF, RP11-648O15.1, POLR2J3, ZNF623, SANBR, TRMT2B, RPS6KA5, CRACR2A, ZNF200,
ZNF26, ZNF7, ZNF283, PROSER3, PHC3, KLHL33, RP11-586D19.1, KCNC4, ZNF829, WDR31, RP11-497H16.5, ZSCAN30, ZNF570, TBC1D8B, PCDHA9, HAUS3, ZNF143, SAG, RPGRIP1L, ZNF814, ATP9B, MIPOL1, GUSBP3, ZNF264, SPC25,
WDPCP, ZNF527, ZNF846, ZNF382, ZNF567, IZUMO2, MTND5P34, CTD-2369P2.10, MBD5, RP11-169L17.3, TMEM212, CRLF3, CYSLTR1, FTO, CACNG8, ANKMY1, SFT2D2, CARMIL1, KIR3DX1, C2orf81, ZNF445, KMT2C, PBX1, TCEANC2, KB-1980E6.2,
SLC15A2, ZNF543, BCAS4, ZBTB8B, ZFP30, RP11-341G2.3, ZNF737, SLC60A2, ZNF587, CFAP54, OPHN1, FRMPD3, PGM5P2, ARID2, ZNF70, ACBD7, ANKRD36, RP11-124L9.1, ATP1A4, LRRTM4, PARP15, SHISA9, PRMT2, ATRX, ZNF551,
ZNF708, SIDT1, KRABD2, ANKRD36B, ZFP82, FAM241A, ZNF714, ZNF234, SRGAP3, ZNF2, PCDHA4, RP11-62L10.1, NANOG, CDC42EP3P1, SLC9A4, XKR9, RPAP2, CBFA2T2, ZNF347, AP3B1, ZNF766, CHST6, CHST12, RP11-402K9.1, GIGYF2,
SIPA1L3, PDE6B, ZNF552, SPICE1, HERC2P8, ZNF396, SMG1P5, HERC2P5, LRRC57, CEP83, WDR83, TBCK, RDH13, ANKRD44, WTIP, CDKAL1, ZNF35, NOPCHAP1, SLC2A11, LNPEP, RP5-961K14.2, RP11-47I22.4, ZNF69, RP11-153M7.3, AL023806.1,
SH2D3A, ZNF724, PSPN, AC010287.1, RBM22P2, ATF7IP, GNRHR2, ZNF652, PRKN, CFAP251, HNRNPA3P11, NVL, OR7D2, FBXL2, TCF23, ZNF620, REV3L, ZNF136, RP11-307A17.2, ZNF791, S100PBP, MORN3, OR4C1P, ATAD2B, OLA1P2,
RP11-13L2.1, HNRNPA1P54, RP11-1070B7.3, CYB5R5, OR4K12P, CSPG4P12, RP11-124D2.7, ZNF383, ELAPOR1, CCSER1, LDHAL6CP, RP11-390M11.1, CYP4F8, AL049794.1, ZNF549, IFT172, HINFP, ASH1L, INTU, ZNF713, GMEB1, PDZD7, VPS53, GLIPR1L2, AC141586.5,
SLC35E3, ANKRD36C, RP11-449H3.3, RAD51C, ADAM3A, TRAF5, AC073065.3, TMEM182, XRCC2, ZBTB8A, NOS1, GRAMD4P1, CTD-2335L22.6, ZNF20, ZNF669, ZNF85, EYA3, ZNF836, ASB18, SLC4A8, RBFOX3, NDE1, AC012513.4, FRK, CHD9,
RBM28, NHSL2, GNPTAB, RP11-413E6.2, FABP5P14, ZNF841, ZNF135, RP11-1082I11.2, ZIK1P1, RP11-111M22.2, KMT2E, TSGA10, ZNF544, NPFFR1, TERF2, TBC1D31, SLC35E2A, STK31, RP11-286N22.8, ZFP14, AAK1, USP33, FAM228B, CCDC144BP, ZNF500,
ARID1B, MORC4, CPLANE1, RP11-10O17.1, SRCAP, UTRN, RP11-468E2.4, ZNF461, RP11-548K12.5, INTS8, ZNF586, TNRC6B, ZNF490, XRCC1, CNOT2, SLC14A2, TERB1, ZNF843, ZNF100, ADCY2, ZNF556, ZNF555, VAV3, PKNOX1, LA16C-431H6.6

Transcription factor: ZNF250 (zinc finger protein 250)
